Organism: Mus musculus
Source: Gene Ontology annotations
Aspect: biological process
Further genes annotated only to more specific terms: 3708
Evidence codes: IBA biological aspect of ancestor; IEA electronic annotation

Genes annotated directly (2):
- Dppa2 (developmental pluripotency associated 2): involved in, IBA
- Dppa4 (developmental pluripotency associated 4): involved in, IBA

Genes annotated directly: involved in, IEA (62):
Actl6a Apaf1 Atoh1 Atoh7 Atp7a Bmp5 Bmper Cd44 Cer1 Chrd Ctns Dhh Dll4 Egr3 Fbn2 Fbxw7 Fgr Foxe1 Foxe3 Foxf1 Foxf2 Foxp1 Foxp2 Fzd5 Hes5
Ift54 Igsf3 Inha Inhba Insm1 Insr Itga3 Jam3 Jarid2 Kif26a Kif26b Lamc3 Lepr Lhx2 Lhx9 Mia3 Naglu Nup133 Pax2 Pgf Pitx2 Pspn Rab23 Rasa1 Sall2
Scn5a Sema3c Sim1 Sim2 Tgfb3 Tnn Ube3a Vcan Wnt2 Wnt2b Wnt7a Wnt7b

GO term: system development
The process whose specific outcome is the progression of an organismal system over time, from its formation to the mature structure. A system is a regularly interacting or interdependent group of organs or tissues that work together to carry out a given biological process.
Identifier: GO:0048731
Parent terms: is a anatomical structure development; part of multicellular organism development
Child terms with annotated genes: skeletal system development (553); urogenital system development (66); vasculature development (585); immune system development (203); nervous system development (2234); central nervous system development (1055); peripheral nervous system development (81); ventricular system development (37); limbic system development (141); preganglionic parasympathetic fiber development (19); endocrine system development (148); exocrine system development (55); autonomic nervous system development (51); enteric nervous system development (16); sympathetic nervous system development (24); parasympathetic nervous system development (22); sensory system development (470); digestive system development (167); pharyngeal system development (34); respiratory system development (284); hepaticobiliary system development (170); reproductive system development (362); renal system development (379); circulatory system development (1021)
